positive regulation of translation
Dictyostelium discoideum, Gene Ontology annotations

Any process that activates or increases the frequency, rate or extent of the chemical reactions and pathways resulting in the formation of proteins by the translation of mRNA or circRNA.

Identifier: GO:0045727
Synonyms: positive regulation of protein anabolism; positive regulation of protein biosynthesis; positive regulation of protein biosynthetic process; positive regulation of protein formation; positive regulation of protein synthesis; up regulation of protein biosynthetic process
Parent terms: is a regulation of translation; is a positive regulation of gene expression; is a positive regulation of protein metabolic process
Regulates: positively regulates translation
Child terms with annotated genes: positive regulation of translation in response to stress (1); positive regulation of translational initiation (1); positive regulation of cytoplasmic translation (1)
Aspect: biological process
Evidence codes: IBA biological aspect of ancestor; IEA electronic annotation

Genes annotated directly (4):
- rpl5 (60S ribosomal protein L5): involved in, IBA
- guf1 (GTP-binding protein): involved in, IBA; IEA
- DDB_G0289333 (hypothetical protein): involved in, IBA
- DDB_G0292240 (hypothetical protein): involved in, IBA

Further genes annotated to more specific terms (2):
- DDB_G0293328 (hypothetical protein)
- DDB_G0279487 (GCN1-like protein)
